# Transposition

Organism: Homo sapiens
Source: Human Protein Atlas

Genes (1):
- PGBD5 (piggyBac transposable element derived 5)
